Organism: Mus musculus
Source: MSigDB 2026.2.Mm, GO biological process

Members (9):
- Ascl2 (achaete-scute family bHLH transcription factor 2)
- Havcr2 (hepatitis A virus cellular receptor 2)
- Il1rl1 (interleukin 1 receptor-like 1)
- Il33 (interleukin 33)
- Il4ra (interleukin 4 receptor, alpha)
- Jak3 (Janus kinase 3)
- Syvn1 (synovial apoptosis inhibitor 1, synoviolin)
- Tnfsf4 (tumor necrosis factor (ligand) superfamily, member 4)
- Zdhhc9 (zinc finger, DHHC domain containing 9)

Gene list: GOBP_NEGATIVE_REGULATION_OF_T_HELPER_1_TYPE_IMMUNE_RESPONSE
negative regulation of T-helper 1 type immune response
Exact source: GO:0002826
